# response to caffeine

Organism: Sus scrofa
Source: Gene Ontology annotations
Aspect: biological process
Evidence codes: IEA electronic annotation

Any process that results in a change in state or activity of a cell or an organism (in terms of movement, secretion, enzyme production, gene expression, etc.) as a result of a caffeine stimulus. Caffeine is an alkaloid found in numerous plant species, where it acts as a natural pesticide that paralyzes and kills certain insects feeding upon them.

Genes annotated directly (2):
- RYR2 (ryanodine receptor 2): involved in, IEA
- RYR1 (ryanodine receptor 1): involved in, IEA

Further genes annotated to more specific terms (1):
CASQ2

Identifier: GO:0031000
Parent terms: is a response to purine-containing compound; is a response to alkaloid
Child terms with annotated genes: cellular response to caffeine (3)
